Organism: Caenorhabditis elegans
Source: Gene Ontology annotations
Aspect: biological process
Evidence codes: IGI genetic interaction; IMP mutant phenotype

Genes annotated directly (3):
- fer-1 (C2 domain-containing protein;Sperm vesicle fusion protein fer-1): involved in, IMP PMID:7056795; IMP PMID:7298721
- gskl-1 (Protein kinase domain-containing protein;Putative serine/threonine-protein kinase gskl-1): involved in, IGI with gskl-2 (occurs in sperm) PMID:35635101
- spe-10 (Palmitoyltransferase spe-10): involved in, IMP PMID:2744235

GO term: pseudopodium organization
A process that is carried out at the cellular level which results in the assembly, arrangement of constituent parts, or disassembly of a pseudopodium, a temporary protrusion or retractile process of a cell, associated with cellular movement.
Identifier: GO:0031268
Synonyms: pseudopodium organisation
Parent terms: is a plasma membrane bounded cell projection organization
